Set: PMC6717342-40246 2019 235 MOESM4 ESM.xlsx-All Poly Theoretical MAF-All Polymorphisms MAF
Species: Homo sapiens
Database: Enrichr library Rummagene transcription factors
Study: PMC6717342
Set type: gene sets mined from supplementary tables of open-access papers
Resource: https://rummagene.com/

Genes (13):
- ORM2 (orosomucoid 2)
- ORM1 (orosomucoid 1)
- PTPN1 (protein tyrosine phosphatase non-receptor type 1)
- UGT1A9 (UDP glucuronosyltransferase family 1 member A9)
- CYP1A2 (cytochrome P450 family 1 subfamily A member 2)
- ERCC5 (ERCC excision repair 5, endonuclease)
- SOCS1 (suppressor of cytokine signaling 1)
- UGT1A7 (UDP glucuronosyltransferase family 1 member A7)
- UGT1A10 (UDP glucuronosyltransferase family 1 member A10)
- UGT1A8 (UDP glucuronosyltransferase family 1 member A8)
- PTPN22 (protein tyrosine phosphatase non-receptor type 22)
- SLC22A4 (solute carrier family 22 member 4)
- RPA2 (replication protein A2)
